intermediate stratum of OB
Mus musculus (genes given as human orthologs), Harmonizome dataset Allen Brain Atlas Adult Mouse Brain Tissue Gene Expression Profiles

Set type: tissue
Association: gene-tissue associations by differential expression of gene across tissues
Measurement: gene expression by in situ hybridization

High expression (974):
AKAP13 SCYL2 KIFC3 NRSN1 HOMER2 FGF8 KIAA0513 ADCY8 NAV1 APOLD1 TSPAN15 EOMES CLDN5 COL24A1 JAM2 FURIN DDX17 INPP5J ALX3 AMPD2 CTBP2 FAM20C LGR5 LHX9 INSYN2A
TXNRD3 SALL3 OTOP2 CACNG7 PPM1J NPFFR2 RALGAPA2 LNPEP PCDH10 LGR6 PPFIBP1 FSTL5 NTN4 CDHR1 SP8 FRZB HEY2 SYT10 FOSB PACSIN2 HYCC1 PTGES FYB1 FAM184A ITGAV
PPP3CC PSME4 PCBP3 MTOR ABL2 NMB FILIP1L SALL1 LAMA3 LRRC55 ZBTB38 MGME1 DYRK1B PRSS36 ISLR DMRTC2 TLCD3B CCN2 SASH1 MAP3K1 HEYL KANK3 UBA7 SCN10A GCNT1
PLEKHA5 KIRREL3 EEPD1 SEC24C TH EVI5 APC KLF12 FAM171B PKNOX1 PHF2 XPNPEP1 GPSM1 CDKN1A SNX7 LRP4 ADIPOQ ANKRD45 PPIC ASIC1 OR10W1 MPP2 ZBTB40 CCL11 CSDC2
DISP3 C1QC TMEM106B SEMA3C OPHN1 TBX6 PNISR ANKDD1B KIF26B CNRIP1 ZNF143 TMEM35A CACNG5 DEPTOR CCDC88A GARIN2 DGKE PLP2 KDM5B PALM3 CPA6 RAP1GAP2 SCGN PIK3R1 SEBOX
CIMAP1C EPC1 PLEKHO1 GNAI3 NET1 CDHR5 ZDHHC18 GJD2 STRBP ARHGEF11 IQSEC3 NOCT AGBL5 FBLN2 PPM1E CNIH4 ANKRD34C LANCL3 MED26 TMEM266 LRRC1 RASA1 TXLNB ZEB2 PCDHB15
SLC27A1 GAREM1 KDM6B KCNB2 NRIP3 ADAMTS19 RHOBTB3 RAB3B HOXC12 NPR1 CDIN1 HES5 GALNTL6 IST1 ABCA1 CNTROB ITGA6 PLEKHA2 ARX PITPNM3 TJP1 ZNF12 TP53INP2 NDNF STOX2
ZNRF1 GRB2 SPMIP10 KIF2A SYK CARNMT1 SEMA6A AMIGO1 LUC7L2 SYNPR SOX4 CNPY1 PCDHGA10 CELSR3 GRIK3 CAPN6 PLPPR5 PLEKHA1 CLN6 ABCD3 BSDC1 PRSS23 TTPAL CDCP1 TSACC
RASA2 PTN RAP1B CHST15 PURG RHBDL3 SLC16A8 TMCO6 PBX3 RAMP2 DNMT1 CEP57L1 NFATC1 PTPRO DLX2 EML5 TRDN CYP2J2 DSCAML1 SORCS3 PACSIN3 PRIM1 TAB1 PRIMPOL ZNF608
CAND2 TNPO1 NRARP MACROH2A2 MBOAT2 DCLK2 GNG4 CHMP2B GSE1 NRROS EIF2AK4 SIPA1L1 MICU1 SSB INHBA CCDC33 FAM135A PDE4DIP GRIP2 DLGAP4 MEIS2 FOS PSMB11 PFKFB2 CACNA1D
FKBP15 CTDSPL SELENOP USP6NL PAX6 NCF2 SCAMP2 OGFOD2 MITF SNX24 NIPBL LRCH2 DACT1 PPP1R3C PRCC ART1 CPNE4 HMGN1 TRH SLC30A2 SP3 FLVCR2 SDR42E1 C11orf96 URM1
LHFPL3 TMEM52B CHML FGF12 UBR3 TCERG1L COL6A1 ATP1A2 LY86 NCOR2 SP2 TSHZ1 PYGO1 ADAMTS5 ARFGAP2 SLC12A6 RAD17 CDK11A RSBN1 METAP1D BRF1 MBD2 PENK TBX2 SH3BP4
XRCC3 LHFPL6 HNRNPH1 PNRC2 RASA3 NTRK2 RGR KCNAB3 KDM5C MMD2 CASK TRA2A RSPO3 CSNK1A1 PCDHGA11 RAB3GAP2 CCDC134 MLST8 SRRM4 SEC14L1 SRGAP3 FGD1 PPT2 NAB1 IPO13
TNFAIP8 FAT3 DECR1 CCDC12 SOST PEX5 VAMP7 TMA7 IQCC CD2 SEMA6C EYA3 SERPINE2 CCR3 HMGXB4 SCUBE1 HSD17B14 WNK4 TKT PHF6 HEG1 ANKRD52 HCN4 ACR CLK4
TLE2 ST6GALNAC3 PROK2 ATP8B2 C1orf159 DLL1 B4GALNT2 PCDHGA9 HDDC3 CSGALNACT1 OSR2 TBX21 OMP CDC42SE1 STXBP3 CASP2 FRS2 FAF2 AMZ1 HDAC9 MALT1 GRIA4 GRIP1 ZC3H4 CACNA1H
IRF4 ABHD13 AMELY PTEN BICRA AJAP1 CDH4 ELL3 TAFA3 NPY XRCC1 PSIP1 FYN CIZ1 BNIP5 CRHR1 MNT CDKN1B E2F7 NFXL1 HHEX PURB MAPKAPK3 DCX ASIC4
ZNF385A SERPINI1 ADAMTS9 EID2B GALNT4 LYSMD4 NHERF1 ROBO2 KLC1 CDK12 CHST11 RAPGEF3 ZSCAN12 ABAT SACK1B GRIK5 CD300A DNAL4 PPP4R1 PAPOLG GLIPR1L2 DKK4 DHX40 AP3S1 TMEM132D
LRP8 BCL6B HDAC5 TBC1D22B LIX1 RBM20 FFAR4 GPR61 TMEM168 ZSWIM9 SHANK2 OSBP ACVR2B YPEL4 PRSS46P ROBO4 SYAP1 TSPAN4 LRRC2 DHX32 MAP6D1 CNTNAP3 RAB5B FMN2 GAPDH
TEX46 CDC42SE2 TREM2 SIM2 CARMIL1 SHB ZNF664 TMEM139 SERINC5 TARDBP AZIN1 TP53BP2 RASA4 STK40 ZNF598 RAF1 PEX26 SLC25A21 SSC5D RNF181 ROM1 OR10P1 OR11A1 UBALD2 GUSB
YES1 SOX30 CCDC181 GAD1 FOXF2 MXD3 MIDN DBX2 CEBPE CYCS PCIF1 GID4 TOP1 SNTG2 SLCO5A1 LCAT RETN PUM2 RAB37 SORCS2 RAB11FIP4 ZNF516 PROKR2 MEX3D KCTD21
ADRA1A CLPS OTUD6A C1orf198 MAMDC2 IFIT2 EIF4A2 HOXD12 KLF3 PKN2 CNN3 NXPH1 IFT140 ISX PTGR1 GDPD4 LUC7L3 DERL3 IGLON5 INSYN1 BPTF KCNF1 ZNF775 HTATIP2 RPS6KB2
TNRC18 SEMA3G MFSD11 SRSF2 PLA2G2D PCDH20 ARRB1 MMP25 HDAC4 RAI2 CIC ABHD4 GREM1 UNK NEIL1 PRDM14 MYBL2 TNXB KDM6A MANSC4 HTRA1 SH3RF1 GAPT RTL6 MMS19
PSORS1C2 LYPLA1 DOLPP1 PID1 METTL2A NUP153 ODAM SLC1A3 JARID2 SMARCE1 KIF2B IGSF3 KAT6A RGCC GARIN5B PCF11 PRUNE2 BCLAF3 OR4D6 LMCD1 ZHX2 ZBTB12 GLDC MBD6 SLC12A9
MED13 TRMT9B AKAP8L DENND2B NAV2 ALK SPIDR C1QA PLXNA3 RRH FN1 BACE2 CPNE8 CCL2 RPTOR PATL1 TICAM2 BMF CELF2 CHST14 AFG2A TOP2B ZNF688 KMT2C IRF2BPL
TCP11L2 PCDHB8 TTC28 TTYH3 PHF12 STKLD1 ZNF729 CCNT2 FABP12 GYPC SPHK2 PLEKHM3 ABR AIG1 KY ADGRF4 AHRR ZKSCAN5 CTDSP1 KCNA4 AGTRAP SON NEUROD2 KCNJ3 ARID3B
RSPH6A PRRG2 IL1RN EHD2 PRRC2C RRAGD ANKRD23 NUP107 GJA1 ACVR1 TBX3 XYLB WLS SLC9A9 PLCG1 MPEG1 TXNL4B ZNF462 PEX11A DUSP9 SOS2 CIRBP XPO5 GUCY1A1 VAMP2
APOOL ZNF276 IGFBP5 SLC4A4 ETFDH IBTK KCND3 TEX38 SS18 HBP1 JUP NHERF4 DOCK10 RELN CERS6 CCSAP CLCN3 DFFB FBRSL1 CHST4 PHKA1 IL1RAPL1 MAGEA10 NOTCH2 SH3BGRL2
ZBTB7C GTPBP1 COL9A2 CLIC1 RAPGEFL1 DUSP14 CXADR PGM2 DLX6 RTBDN AQP7 BRCC3 WIZ SHLD1 ZNF583 GDF6 TSSK4 NUP93 TASOR CALB2 VSIG4 TM6SF1 PIWIL2 KCTD12 PM20D1
DEPDC7 SPOP SV2A VHL TIPE2 GABRB2 SESTD1 BCL6 GMEB2 TSLIG3B PDE1C ZNF3 CACNG2 RPA3 REV1 ERC2 FAM124A MYORG RASSF8 PRSS45P BNIP1 POGK CBY1 PDE5A GP1BA
PIANP UBAP2 SEC14L2 ZKSCAN3 ATP11C TSN PRLHR PRMT2IP CDCA8 CALHM6 PLCXD2 SLC2A12 ANO4 NR4A1 STXBP6 CXXC1 PEX16 NCOA2 CBLL1 DPF1 MKNK2 CLDN7 ADAMTS18 ING4 MAML3
HTRA3 NAB2 WDFY1 FMOD GRXCR2 VTN TMEM229A DNAH11 MED23 DCAF17 CD79A TAF15 ZNF799 INPPL1 LGR4 SYT6 OXSM H1-0 EHMT1 HEXB CXorf66 TRIM24 ZNF202 VSIG2 USP46
ALOX5AP ITFG2 ID3 SFI1 IMPDH1 DNAJC11 CDC42EP3 RHOBTB2 ZCCHC8 FOXN4 STOM ZFP36L2 KCTD15 SWSAP1 ADAMTSL1 FRYL ZNF146 TXN2 ITM2A NPAS4 DNAJA4 TMEM169 CYB5D2 YPEL2 TIMP2
ALG8 VEGFA EPAS1 ZFP91 PTPRZ1 SLC25A19 PRDM16 DIO2 PLA2G2E CCDC171 LOC102288414 RUFY1 FASTKD3 TNIP3 ZNF14 PALM LMNB2 TREX1 BEAN1 PLA2G5 UBE2E3 MAFF MRPS25 LGALS9B CD37
A4GNT PSCA KLHL30 FKBP5 SYBU MORC2 RAB19 UBALD1 OR1L8 SLCO1B3 GSAP BTG2 SEMA3E CHERP SPEM2 OXSR1 MTMR1 TXNDC16 BTG1 SEMA3F KITLG CDT1 OR52J3 PSD4 SERTAD4
MRGPRG ZNF512B ZFP82 PCGF2 CHD1 ASXL3 SLC25A40 HOXC13 TLN1 ADCY4 GRIA2 PMM2 TMOD3 TENT4B UBN1 ZDHHC13 UTP18 CD68 SEMA3A CCNL1 TNFRSF19 SLC22A3 PTGDR2 KLHL31 ACSBG1
UBP1 NWD1 C5orf34 CLCN1 TMEM120A ZFP3 THBS2 CSN2 INSM2 DLG2 PCK1 ARID1A MPHOSPH9 ADGRB1 INTS6 TIE1 MAPKBP1 PHF3 VPS9D1 DLGAP2 CCDC57 KLHL20 ZNF385B NPVF SUSD4
C8orf74 KMO GDNF TMEM100 CDH20 SARNP SIX2 CDK13 PCDHGA12 LDB1 DVL2 SLC30A10 LAMC1 OR1Q1 CTBS VIPR2 TET1 CMIP PRSS57 PCDHA10 CITED2 DDX6 KBTBD11 PLA2G3 GABRA5
PCDHGA8 FOSL2 GLI3 ACTR5 ZC3H12B ZBTB45 CASC3 ANKS4B PHLDA2 BID ANAPC1 APOL6 TRIL DCAKD SNAI1 CCR7 CFAP69 RASD2 RAB20 CARD6 ATRX THSD7B MCPH1 ZNF707 CPPED1
QTGAL ASPDH FAM131B NR1I2 C2orf81 RBM7 GDF1 RPRD1B POLD3 ZCCHC3 SMG5 DENND5B RBM5 SYT9 AHSG NLRP9 PAX2 TMEM40 GLI1 KCNC1 WBP1 RYBP BRWD3 LYSMD3

Low expression (616):
LOC100129361, FAM161A, HPCA, WNT9A, QNG1, SLC71A1, CEACAM1, EPS8L1, FRMD5, PRPF4, CRACR2A, SLC17A4, FAM135B, PTPN18, HTR1B, AGRN, GPRIN3, RRAGB, CHRNA1, RNASE11, NPAS1, UBFD1, CUTC, ACTR3, MIB2,
NRF1, PTPRCAP, LTB4R, DOP1B, IL10RA, CHRNA4, RPH3A, RAB6B, APBB1IP, RPH3AL, ACSM5, BLOC1S1, KIFC2, SRP54, AKIRIN1, MAP4K2, PPWD1, NINJ1, GJD4, PSMB1, TRAPPC12, EPHB2, ROCK2, ECEL1, RTP4,
FDX1, SHCBP1L, TELO2, FBXL18, CERS3, PPID, EPHA8, GMPPA, MPHOSPH6, SLC35H1, KLHL26, ADAMTS3, ATPSCKMT, BST1, AURKA, PGLYRP1, CDC5L, RPS6, DAB2IP, SGK1, AKR1E2, TAAR5, CCDC136, MEGF8, USP33,
A1BG, TEKT4, FADS3, SKP1, TIMM8B, LGALS1, OR52D1, PDLIM1, TNFAIP3, TAAR9, BIVM, SLC6A18, CEP57, C14orf39, OTX2, KDELR2, ZCWPW2, CEP15, LDAH, LTN1, PON3, PRXL2B, RPL26, SMPDL3B, SSBP3,
ZNF616, CYB5A, NAE1, SST, NPAS3, PHYHIP, XPO7, IL4R, CDH7, CABYR, HSPD1, GMFB, DVL1, HGSNAT, FBLN1, INTS3, KLF7, NDUFS8, SPOCK1, AGTPBP1, ACSL1, GUK1, TRIM32, TDRP, KPNA3,
PLSCR3, CYS1, SGTB, MANBA, MSL1, DUSP26, NPDC1, GOSR1, GAL3ST3, VPS41, CLEC11A, BMAL1, MMAA, SIAE, AFF3, SMARCA2, OGFOD1, HERC2, LMTK3, SRI, CHRD, CPT1C, KCTD10, MAPK9, PROX1,
MFSD1, NRL, AKAP6, COG7, OLA1, MARCHF5, IL12A, RPS7, MAEA, PPP1R3A, TACR1, PGM2L1, EML1, GSK3B, SDF2, ALG6, ABCA3, COX7A2L, ELK1, NUDCD3, NSG1, TESMIN, RPL10, E2F2, FECH,
MCAM, TRIM3, PTPN5, RAB9B, TDRD1, TBATA, DNAJC25, EIF4G3, NDUFA2, PRKAG2, GRM3, LAG3, ZNF18, PPAT, TERF2IP, BEND6, MPP1, HSPB7, TOMM34, G3BP2, MKLN1, TPRG1L, ARRDC3, MSMO1, RGN,
NCAPH2, AKR7A2, BNIPL, TMPRSS15, CMTM4, SSR1, SUCLA2, CABP7, CTTN, ILDR1, HMX3, ACKR3, ANKRD44, RANBP1, PAFAH1B1, OVCH2, USP20, MRPL35, OR2T1, RNF130, SLC6A15, TOR1AIP2, SSTR1, DENND6A, ADAM15,
FLNB, HSPBP1, SFN, TMEFF1, AR, BIRC2, TMC6, GGN, ABTB1, NMNAT2, FLOT2, DYNC1LI2, FGFR4, UGT3A1, PBLD, SULF1, BCAP31, DDX52, RAMP3, EPHB6, GNPNAT1, TAPT1, TOX, ANLN, CHP1,
TAGLN3, TMEM67, APMAP, ESD, TSPAN6, SLIT2, ATP2C1, BOD1L1, MPDZ, PDCL3, TMEM72, H2AZ1, GYS2, MRPS31, BAX, ZNF354B, BATF, ATMIN, IL2RG, CYB5R1, NDUFB2, EPHA1, ITFG1, GALNT9, RGS2,
RBMS3, HIGD1C, TOMM70, ME1, KREMEN2, LYPD6, RP9, MAP2K3, PSTPIP2, HAX1, KAZN, NGFR, POLG2, RPL6, TRPV6, B4GALT3, NEFL, AGXT2, IGFALS, ETFA, INO80D, SCN4B, MAD1L1, KLC2, DCST1,
STOML2, NR1H4, TAS1R1, WWOX, TATDN3, MRPL37, ALG2, AKAP3, SUMO3, CHD2, WIPF2, GRK5, ADGRG6, ADNP2, HDAC8, SLC30A7, B4GALT6, VAPB, SLC26A1, SAMD7, CD274, GPR176, NEURL1, ATP5IF1, RPS4Y1,
ENDOD1, CEP250, SEC61G, SLC35F3, SLC25A33, SMAP2, TM2D3, CAMSAP1, ATP8A2, SLC67A1, CHID1, EDF1, APLN, DSG3, BCAM, ELOVL7, CDC16, ZNF189, CPT1A, SLC36A4, MAPK10, ADAM23, INIP, PALS1, DAD1,
GABBR2, CNR1, GTF2B, GNPAT, SPAG5, THPO, DKK2, LPL, STIM1, NDUFA12, LOXL4, TEKT3, TMED1, PPFIA3, OPRL1, ACAD9, NIPA1, ST8SIA3, SLC24A1, DRC2, SDR39U1, GNG3, ZNF565, EPHB4, TFR2,
USP8, MYOF, C4orf50, TAF9, ANGPT4, MAPK8IP1, PGLYRP3, SIN3B, SLC39A11, ENGASE, SNAP47, STAT5A, KCNJ13, PHAF1, CORIN, RAD21, AGPAT2, PSMA6, FANCI, OTP, CHL1, PDCD6IP, ZNF524, TAF1A, WSB2,
MAP3K5, KLHDC10, ZFTRAF1, UIMC1, KAT14, VKORC1L1, SEMA4F, ADGRL3, USP14, CFAP43, GATAD1, CTPS1, FZR1, STX18, TNC, POGLUT1, SHISA2, MIA, EIF3G, CAB39L, SLC30A9, VTI1B, SIX3, SLC30A5, SYT2,
MPC2, CFAP20, ADGRL2, NOP58, CEP55, IWS1, PTTG1, ARHGEF15, HSH2D, LY6G6D, SUMO1, LRRC18, MYADM, RGS18, APOBR, MRPS18A, VCAM1, HTR2C, PRC1, E2F6, CYRIB, OSBPL1A, ZNF706, SULT4A1, GJD3,
DTNB, RPL37A, CHCHD4, DYNLT5, PSMC2, FBXO10, UNC5A, PNMA5, FNDC4, SEPTIN10, ANKRD13D, ATP6V1D, CUL4A, ZDHHC20, CCDC25, LHX1, DNAJA3, SIX5, KIAA1549L, USP9X, LOC101928761, OR5A1, FGF2, HDLBP, LONP2,
CFL2, ATG4B, DIP2A, VDAC3, LAMP3, DPCD, ECE2, HDX, ABHD14B, YWHAB, LRP1, CACNA1B, SLC1A6, SATB1, RAB24, TRAIP, SPRYD3, ZZZ3, NECTIN4, HSPB8, CNBD2, PDP1, CAT, NCKIPSD, CYFIP2,
POT1, NDUFV2, CACNA2D3, FKTN, RABEPK, ANKRD24, LRRC75B, WWC1, HSPH1, ARAP1, EXOG, GRP, ZDBF2, UCHL1, ACOT13, MYCBP2, NCOA7, GDPD2, IER3, PDK3, ENTR1, RPS8, MFSD6, MRPL20, SLC24A5,
SNX12, MRPS34, CD99L2, RLN3, GNE, NIT2, HGH1, GNAO1, SLC25A43, ABRACL, AP3M1, POLR2F, PSEN1, TRAPPC3L, CAMK1G, NCALD, PANK4, NCKAP1, MMGT1, MAP3K8, BMPER, CDK1, ASPG, ARL1, AGA,
ACTR2, SAMD11, RPL27A, IRX3, CAPRIN1, GNG2, DDX42, GTF2H4, IDS, MYBL1, ALS2, PGF, CGRRF1, ALAS2, CAPRIN2, SMPD1, BLOC1S6, LRRC47, RPS24, CSRP1, CHIT1, CSTA, SDHD, TMX2, MMUT,
PYCR3, CRNKL1, SPINT2, NOP56, TCEA2, YARS2, BMPR2, SMIM5, PCDHA2, IGFBP3, S100G, ATP5MF, RCHY1, MBNL1, GLT8D2, OMG, CLDN23, NOL12, ALDH18A1, DHRS1, MYL2, KCNS3, MSGN1, NPB, CNN1,
LEPROTL1, PPFIBP2, PDE9A, PUM3, GJB3, CFAP70, SPNS2, P4HTM, SIRAL2, KIDINS220, C10orf90, UHMK1, C19orf18, QTRT2, C18orf32, CPEB2
